Organism: Homo sapiens
Source: Harmonizome
Gene-disease associations sourced from curated repositories, GWAS catalogues, animal models and the scientific literature

## Pyruvate Metabolism, Inborn Errors
Genes: PDHA1

## Tumour Rupture
Genes: KIT, MUC16, PENK, SLC17A5

## Kidney Cortex Necrosis
Genes: AGT, AZIN2, GADL1

## Keratoconus 9
Genes: MZT2A, TUBA3D

## Autosomal Systemic Lupus Erythematosus
Genes: BCL2A1

## Adrenal Nodule
Genes: APC, CYP11B2

## Other And Unspecified Reactive Psychosis
Genes: CHN2, COL21A1, CPVL, SLC24A3, TMEM182, TRIM9

## Nudt15 Deficiency
Genes: NUDT15

## Follicular Carcinoma, Widely Invasive
Genes: CEACAM5, NUPR1

## 3-Hydroxyacyl-Coa Dehydrogenase Deficiency
Genes: CFHR1, HADH, TPP1

## Saccharopine Dehydrogenase Deficiency
Genes: AASS

## Papillary Transitional Cell Neoplasm Of Low Malignant Potential
Genes: BRINP1, CCAR2, FGFR3, HRAS, HTATIP2, TP53

## Cervical Spinal Cord Atrophy
Genes: FXN, SPG7

## Adult-Onset Growth Hormone Deficiency
Genes: GH1

## Juvenile Chronic Polyarthritis
Genes: HLA-B, SERPINA1

## Juvenile Dermatitis Herpetiformis
Genes: HLA-DPB1

## Bmpr1A-Related Juvenile Polyposis
Genes: BMPR1A, SMAD4

## Post Essential Thrombocythaemia Myelofibrosis
Genes: CALR, MPL, PRB1

## Horizontal Supranuclear Gaze Palsy
A supranuclear gaze palsy is an inability to look in a horizontal direction as a result of cerebral impairment. There is a loss of the voluntary aspect of eye movements, but, as the brainstem is still intact, all the reflex conjugate eye movements are normal. (Human Phenotype Ontology, HP_0007817)
Genes: DCC, GBA1, ROBO3

## Hereditary Cystatin C Amyloid Angiopathy
Genes: CST3, ELANE, FUNDC2

## Generalized Distal Tubular Acidosis
Genes: FN1

## Chronic Disseminated Candidiasis
Genes: IL4

## Isolated Cervical Dystonia
Genes: ATM

## Autosomal Recessive Hyperimmunoglobulin M Syndrome
Genes: AICDA

## Abnormality Of The Stomach
An abnormality of the stomach. (Human Phenotype Ontology, HP_0002577)
Genes: ITGB4, PLEC, STS

## Acute And Subacute Liver Necrosis (Disorder)
Genes: F5, IFNG, LIPC, NOS2, OGG1, TF

## Autosomal Dominant Keratitis
Genes: PAX6

## Corticosteroid-Induced Glaucoma
Genes: ACTB, MT-CO2, MYOC, PTGS2, THBS1

## Hereditary Palmoplantar Keratoderma
Genes: FLT4, GJB2, KRT9

## Autosomal Dominant Beta2-Microglobulinic Amyloidosis
Genes: B2M


Collection: DisGeNET Gene-Disease Associations
